O-phosphoseryl-tRNA(Sec) selenium transferase activity
Mus musculus, Gene Ontology annotations

Catalysis of the reaction: O-phospho-L-seryl-tRNA(Sec) + selenophosphate + H2O = L-selenocysteinyl-tRNA(Sec) + 2 phosphate.

Identifier: GO:0098621
Synonyms: O-phospho-L-seryl-tRNA(Sec):L-selenocysteinyl-tRNA synthase; O-phosphoseryl-tRNA:selenocysteinyl-tRNA synthase; phosphoseryl-selenocysteinyl-tRNA selenium transferase activity; SepSecS
Parent terms: is a selenotransferase activity; is a catalytic activity, acting on a tRNA
Aspect: molecular function
Evidence codes: IDA direct assay; IEA electronic annotation; ISO sequence orthology; ISS sequence or structural similarity

Genes annotated directly (1):
- Sepsecs (Sep (O-phosphoserine) tRNA:Sec (selenocysteine) tRNA synthase): enables, IDA (part of selenium compound metabolic process) PMID:17194211; IEA; ISS; ISO
